Organism: Homo sapiens
Source: Enrichr library UK Biobank GWAS v1
Set type: genes mapped to variants associated with a trait
Resource: https://www.ukbiobank.ac.uk/tag/gwas/

Genes (11):
- AIPL1 (AIP like 1 HSP90 co-chaperone)
- CITED2 (Cbp/p300 interacting transactivator with ED-rich tail 2)
- HDAC9 (histone deacetylase 9)
- MAS1L (MAS1 proto-oncogene like, G protein-coupled receptor)
- MELTF (melanotransferrin)
- PLEKHA6 (pleckstrin homology domain containing A6)
- PPFIA2 (PPFI scaffold protein A2)
- ROBO2 (roundabout guidance receptor 2)
- SLC24A2 (solute carrier family 24 member 2)
- TRIM26 (tripartite motif containing 26)
- ZFAT (zinc finger and AT-hook domain containing)

Gene list: Avoided activities or situations because of previous stressful experience in past month 20495
